# Leukemia_Takagaki04_30genes_UpRegulated

Organism: Homo sapiens
Source: GeneSigDB
Tissue: Leukemia
Study organism: Human
Platform: Custom cDNA Array
Source paper: PMID 15632314, Table1a1

Table 1a. The thirty most up-regulated genes in CCRF-CEM/10-2 cells relative to CCRFCEM cells after 24 h of incubation

Genes (22):
- MSN (moesin)
- EVL (Enah/Vasp-like)
- C12orf57 (chromosome 12 open reading frame 57)
- RPL38 (ribosomal protein L38)
- ADA (adenosine deaminase)
- TMSB4X (thymosin beta 4 X-linked)
- SEPTIN6 (septin 6)
- CD3D (CD3 delta subunit of T-cell receptor complex)
- CTSH (cathepsin H)
- PSAP (prosaposin)
- IL32 (interleukin 32)
- IL2RG (interleukin 2 receptor subunit gamma)
- UBA1 (ubiquitin like modifier activating enzyme 1)
- SLC25A6 (solute carrier family 25 member 6)
- RPS21 (ribosomal protein S21)
- RPL13A (ribosomal protein L13a)
- TUBB (tubulin beta class I)
- ALDH1A2 (aldehyde dehydrogenase 1 family member A2)
- RPS25 (ribosomal protein S25)
- POLR2I (RNA polymerase II subunit I)
- GNAS (GNAS complex locus)
- CD99 (CD99 molecule (Xg blood group))
